Organism: Drosophila melanogaster
Source: Gene Ontology annotations
Aspect: biological process
Evidence codes: IBA biological aspect of ancestor; IDA direct assay; IEA electronic annotation; IMP mutant phenotype; IPI physical interaction; ISS sequence or structural similarity; NAS non-traceable author statement

Genes annotated directly (39):
- Ssl1 (Suppressor of stem-loop mutation): involved in, IDA PMID:17339330
- TfIIFalpha: involved in, IDA PMID:7596813
- Trf2 (TATA box binding protein-related factor 2): involved in, IDA PMID:12459787; IMP PMID:12459787; IDA PMID:25223897; IMP PMID:28847004
- TfIIA-S (Transcription-factor-IIA-S): involved in, IMP PMID:28847004; IDA PMID:7958898
- NC2alpha (Negative Cofactor 2alpha): involved in, IBA
- Tfb5: involved in, IDA PMID:19008953; IBA
- CycH (Cyclin H): involved in, IDA PMID:19008953
- TfIIA-L: involved in, IDA PMID:7958898
- Tbp (TATA binding protein): involved in, IMP PMID:18703680
- mrn (marionette): involved in, IDA PMID:19008953; IEA
- Paip2 (polyA-binding protein interacting protein 2): involved in, IDA PMID:31001806
- Tfb4: involved in, ISS PMID:10908585
- Polr2L: involved in, IBA; ISS PMID:10908585
- Polr2B: involved in, NAS PMID:3116266; ISS PMID:10908585
- Taf9 (TBP-associated factor 9): involved in, IDA PMID:7664336
- Cdk12 (Cyclin-dependent kinase 12): involved in, IMP (has input rl) PMID:24643257
- Taf4 (TBP-associated factor 4): involved in, IPI with Taf1 PMID:8327460; IEA
- Trf (TBP-related factor): involved in, IDA PMID:10797011; ISS
- CG32104 (uncharacterized protein): involved in, IEA; ISS
- Polr2H: involved in, ISS PMID:10908585
- Xpd (Xeroderma pigmentosum D): involved in, IBA
- CG14930 (uncharacterized protein): involved in, ISS PMID:39332828
- moon (moonshiner): involved in, IMP PMID:28847004
- Polr2I: involved in, ISS PMID:10908585
- Cdk7 (Cyclin-dependent kinase 7): involved in, IDA PMID:12972606
- TfIIFbeta: involved in, IDA PMID:7596813; IEA
- Polr2F: involved in, IBA; ISS PMID:10908585
- hay (haywire): involved in, IMP PMID:15354295
- Polr2D: involved in, IDA PMID:12482983; ISS; ISS PMID:10908585
- Taf6 (TBP-associated factor 6): involved in, IDA PMID:7664336
- Tfb1: involved in, IBA
- Polr2E: involved in, IBA; ISS PMID:10908585
- Polr2A: involved in, IEA; ISS PMID:10908585
- Polr2J: involved in, IEA; IBA; ISS PMID:10908585
- Polr2C: involved in, IBA; ISS PMID:10908585
- Polr2K: involved in, ISS
- Polr2G: involved in, ISS PMID:10908585
- Taf2 (TBP-associated factor 2): involved in, IDA PMID:7664336
- Taf13 (TBP-associated factor 13): involved in, IEA; IBA

Genes annotated directly: involved in, IEA (8):
Trf5 CG32856 dre4 Taf1 Su(Tpl) Spt3 EloA Trf4

Further genes annotated to more specific terms (95):
- Ada2b (transcriptional Adaptor 2b)
- Ada3 (transcriptional Adaptor 3)
- Arp6 (Actin-related protein 6)
- ash1 (absent, small, or homeotic discs 1)
- ash2 (absent, small, or homeotic discs 2)
- asun (asunder)
- atms (antimeros)
- Atu
- brm (brahma)
- can (cannonball)
- caz (cabeza)
- Cdk9 (Cyclin-dependent kinase 9)
- CG10887 (uncharacterized protein)
- CG10931 (uncharacterized protein)
- CG12674 (uncharacterized protein)
- CG15160 (uncharacterized protein)
- CG40228 (uncharacterized protein)
- CG6220 (uncharacterized protein)
- CG6244 (uncharacterized protein)
- CG8117 (uncharacterized protein)
- CG8569 (uncharacterized protein)
- CG9899 (uncharacterized protein)
- Ctr9 (Ctr9)
- cuff (cutoff)
- defl (deflated)
- e(y)2 (enhancer of yellow 2)
- e(y)2b (enhancer of yellow 2b)
- Eaf (ELL-associated factor)
- ear (ENL/AF9-related)
- EloB (Elongin B)
- EloC (Elongin C)
- esc (extra sexcombs)
- Gas41 (Gas41)
- gpp (grappa)
- hyx (hyrax)
- Ice1 (Interacts with the C terminus of ELL 1)
- IntS1 (Integrator 1)
- IntS10 (Integrator 10)
- IntS11 (Integrator 11)
- IntS12 (Integrator 12)
- IntS14 (Integrator 14)
- IntS2 (Integrator 2)
- IntS3 (Integrator 3)
- IntS4 (Integrator 4)
- IntS6 (Integrator 6)
- IntS8 (Integrator 8)
- IntS9 (Integrator 9)
- M1BP (Motif 1 Binding Protein)
- Mat1 (Menage a trois 1)
- MED8 (Mediator complex subunit 8)
- Mekk1 (Mekk1)
- mia (meiosis I arrest)
- Mnn1 (Menin 1)
- mts (microtubule star)
- NC2beta (Negative Cofactor 2beta)
- Ndf (Nucleosome-destabilizing factor)
- nht (no hitter)
- omd (oocyte maintenance defects)
- Pbp45 (PSEA-binding protein 45kD)
- Pbp49 (PSEA-binding protein 49kD)
- Pbp95 (PSEA-binding protein 95kD)
- Pcf11 (Pcf11 cleavage and polyadenylation factor subunit)
- PCID2 (PCI domain-containing protein 2)
- pho (pleiohomeotic)
- PNUTS (Phosphatase 1 nuclear targeting subunit)
- Polr2M
- Pp2A-29B (Protein phosphatase 2A at 29B)
- Rat1 (Rat1 5'-3' exoribonuclease)
- Rtf1 (Rtf1)
- sa (spermatocyte arrest)
- Saf6 (SAGA factor-like TAF6)
- Setx (Senataxin)
- skd (skuld)
- spt4 (spt4)
- Spt5 (Spt5)
- Spt6 (Spt6)
- Ssrp (Structure specific recognition protein)
- Ssu72 (Ssu72 CTD phosphatase)
- Taf10 (TBP-associated factor 10)
- Taf10b (TBP-associated factor 10b)
- Taf11 (TBP-associated factor 11)
- Taf12 (TBP-associated factor 12)
- Taf12L (TBP-associated factor 30kD subunit alpha-2)
- Taf5 (TBP-associated factor 5)
- Taf7 (TBP-associated factor 7)
- Taf8 (TBP-associated factor 8)
- tara (taranis)
- TfIIA-S-2 (TfIIA-S-2)
- TfIIB
- TfIIEalpha
- TfIIEbeta
- TfIIS
- tna (tonalli)
- Utx (Utx histone demethylase)
- wds (will die slowly)

GO term: transcription by RNA polymerase II
The synthesis of RNA from a DNA template by RNA polymerase II (RNAP II), originating at an RNA polymerase II promoter. Includes transcription of messenger RNA (mRNA) and certain small nuclear RNAs (snRNAs).
Identifier: GO:0006366
Synonyms: transcription from Pol II promoter; transcription from RNA polymerase II promoter
Parent terms: is a DNA-templated transcription
Child terms with annotated genes: snoRNA transcription by RNA polymerase II (1); RNA polymerase II promoter clearance (8); transcription initiation at RNA polymerase II promoter (91); transcription elongation by RNA polymerase II (32); termination of RNA polymerase II transcription (6); mRNA transcription by RNA polymerase II (7); snRNA transcription by RNA polymerase II (6); transcription pausing by RNA polymerase II (2)
